calcium-dependent protein serine/threonine kinase activity
Danio rerio, Gene Ontology annotations

Calcium-dependent catalysis of the reactions: ATP + a protein serine = ADP + protein serine phosphate; and ATP + a protein threonine = ADP + protein threonine phosphate.

Identifier: GO:0009931
Parent terms: is a protein serine/threonine kinase activity
Child terms with annotated genes: calcium,diacylglycerol-dependent serine/threonine kinase activity (1)
Aspect: molecular function
Evidence codes: IBA biological aspect of ancestor

Genes annotated directly (1):
- si:ch73-60h1.1 (si:ch73-60h1.1): enables, IBA

Further genes annotated to more specific terms (1):
prkcbb
